Organism: Gallus gallus
Source: Gene Ontology annotations
Aspect: biological process
Evidence codes: IBA biological aspect of ancestor; IEA electronic annotation; IMP mutant phenotype; ISA sequence alignment

Genes annotated directly (3):
- FSTL3 (follistatin like 3): involved in, IBA
- ATVR1 (serine/threonine-protein kinase receptor): involved in, IEA; ISA PMID:10885742
- FST (follistatin): involved in, IMP (occurs in retina) PMID:16872597; IBA; IEA

Genes annotated directly: involved in, IEA (5):
- CER1 (cerberus 1, DAN family BMP antagonist)
- INHA (inhibin alpha subunit)
- INHBA (inhibin beta A subunit)
- LEMD3 (LEM domain containing 3)
- SMAD6 (SMAD family member 6)

Further genes annotated to more specific terms (1):
- DACT2 (dishevelled binding antagonist of beta catenin 2)

GO term: negative regulation of activin receptor signaling pathway
Any process that stops, prevents, or reduces the frequency, rate or extent of the activity of any activin receptor signaling pathway.
Identifier: GO:0032926
Synonyms: down regulation of activin receptor signaling pathway; down-regulation of activin receptor signaling pathway; downregulation of activin receptor signaling pathway; negative regulation of activin receptor signalling pathway
Parent terms: is a regulation of activin receptor signaling pathway; is a negative regulation of transmembrane receptor protein serine/threonine kinase signaling pathway
Regulates: negatively regulates activin receptor signaling pathway
Child terms with annotated genes: negative regulation of nodal signaling pathway (2)
